microRNA set: positive regulation of behavioral fear response (GO:2000987)
Species: Mus musculus
Database: miEAA, GO Annotations indirect mature

microRNAs (24):
mmu-miR-106a-5p mmu-miR-106b-5p mmu-miR-1192 mmu-miR-17-5p mmu-miR-181a-5p mmu-miR-19b-3p mmu-miR-1a-3p mmu-miR-206-3p mmu-miR-20a-5p mmu-miR-20b-5p mmu-miR-222-3p mmu-miR-223-3p mmu-miR-24-3p mmu-miR-26a-5p mmu-miR-27b-3p mmu-miR-324-3p mmu-miR-327 mmu-miR-335-3p mmu-miR-425-5p mmu-miR-495-3p mmu-miR-5101 mmu-miR-692 mmu-miR-7b-5p mmu-miR-93-5p
